Organism: Homo sapiens
Source: singleCellBase
Tissue: Choroid

Markers, PMID 33038331 (1):
- CD68 (CD68 molecule)

Cell type: Macrophages, Choroid
Papers: Inflammation of the Embryonic Choroid Plexus Barrier following Maternal Immune Activation
